GO term: basophil activation
Species: Mus musculus
Database: Gene Ontology annotations
Description: The change in morphology and behavior of a basophil resulting from exposure to a cytokine, chemokine, soluble factor, or to (at least in mammals) an antigen which the basophil has specifically bound via IgE bound to Fc-epsilonRI receptors.
Identifier: GO:0045575
Parent terms: is a granulocyte activation
Child terms with annotated genes: basophil activation involved in immune response (3)
Aspect: biological process
Evidence codes: IEA electronic annotation; ISO sequence orthology

Genes annotated directly (2):
- Prg3 (proteoglycan 3): involved in, IEA; ISO
- Tex101 (testis expressed gene 101): involved in, ISO

Further genes annotated to more specific terms (3):
Enpp3, Kars1, Pi4k2a
